Disease: Sweet syndrome
Species: Rattus norvegicus
Database: Alliance of Genome Resources disease annotations
Description: A skin disease that is characterized by sudden onset of well defined tender plaques or nodules accompanied by fever, arthralgias, ocular inflammation, headaches and, rarely, oral or genital lesions.
Identifier: DOID:0080746
Synonyms: acute febrile neutrophilic dermatosis; AFND; Gomm-Button disease; PAAND; pyrin-associated autoinflammatory disease; SS
Parent terms: is a allergic disease; is a syndrome; is a Erythema
Evidence codes: IEA electronic annotation

Associated genes (3):
- Mefv (MEFV innate immunity regulator, pyrin): implicated via orthology, IEA based on MEFV (Hsa)
- Mmp2 (matrix metallopeptidase 2): marker via orthology, IEA based on MMP2 (Hsa)
- Mmp9 (matrix metallopeptidase 9): marker via orthology, IEA based on MMP9 (Hsa)
